Organism: Homo sapiens
Source: ChEA3 tissue library, all tissues
Content: genes co-expressed with the factor in samples of this tissue

Co-expressed genes (300):
RP11-586K12.13, RPL23AP49, PIGH, RP11-413E6.11, PIERCE2, RP11-278C7.1, TLCD2, ID4, OPRD1, KRT8P4, STX7, HMGB1P8, MAP3K19, RP11-454P7.3, RPL21P3, DOCK8-AS1, CATSPERG, ZNF90, RP11-30K9.1, AC016708.2, RP11-617J18.1, CICP27, TOGARAM2, RP4-756H11.5, NSA2,
ZNF674, NEK5, TRIM69, CPSF6, CDC14A, RP11-307A17.2, USE1, LRTOMT, ZNF716, USP26, SLC52A1, RPL37P1, TCF23, COPS8P2, ZNF793, BCAS4, STMND1, ARSDP1, RP11-597G23.1, ANKRD6, ATP1A4, GS1-124K5.12, FAM149A, TMEM192, CTD-2349P21.1,
F2RL3, NOS1, OR13I1P, JAM2, CTD-2301A4.3, KRT18P34, COX18, RP11-157L10.1, IHO1, MAP7D3, NPAP1, RP11-254G11.1, PCDHB1, LY6G5C, DRC8, ZBTB8A, GTF2H2B, RP11-809N15.3, ZNF677, CFAP221, RPL29P2, EDEM1, RP11-339B9.1, RP11-346D6.4, RPL23AP78,
USHBP1, GTF2IP7, C16orf95, LDHBP1, SPOP, RP11-605P22.1, RP11-365F18.3, OSTM1, GARIN5A, CYP27C1, CH17-39B16.5, RPL10AP5, PDE6A, TPTE2P6, OLA1P3, TARS3, CTB-167G5.6, CA5A, FAM74A4, SH3GL3, ATF4P3, TAF1L, SLC6A16, ZNF99, YWHAQP5,
STRC, TBC1D13, CNTRL, RPL12P41, CFAP97D1, SPATA17, AC104634.3, TRIM52, RPL21P75, HSPB9, COX20P1, RP11-458F8.3, CFAP74, CCDC30, STXBP3, BNIP3P37, ZNF626, GRAMD4P3, ZBTB8B, RP11-74M13.4, SLC68A1, RP11-153M7.3, RPL23AP87, RP11-226E21.4, RPL5P3,
RP11-209M4.1, KIAA2012, PPP2R3B, RP11-173A6.2, OLA1P2, SLC26A8, EFHC1, AC010287.1, ZNF169, RP11-366M4.2, PAAF1, WDR19, RPL5P10, CTD-2503O16.1, SLC24A4, HSP90AB7P, RP11-627K11.1, SAG, AC138517.4, C4orf36, RP11-730A19.5, WDPCP, COQ10A, GALR1, RP1-59B16.1,
CHRNA7, C2orf81, EXPH5, CCDC88A, CDKL5, TEKT3, GUSBP6, HMGN2P46, FAM221A, C2orf92, RPL23AP66, CA6, RP1-102E24.1, SEC14L6, GUSBP1, KIF27, RP5-961K14.2, P2RX5-TAX1BP3, SLC9A4, LRRC9, DYNC2LI1, ZNF69, CMC2, PPIL6, LETM2,
ACTG1P9, KARS1P2, TRIM73, RP11-16F15.2, SLC30A2, AC079922.2, C12orf76, DPH6, ZNF596, AP006285.1, AP006285.2, DZANK1, SCLY, GUSBP8, NPFFR1, INSL6, KCNA7, COL19A1, IDO2, CCDC40, RRN3P1, ZNF320, ZNF442, OR4A14P, C1orf167,
PSPN, RPL21P4, HCAR1, MPV17L, GSG1, AMD1P4, CCDC38, UGGT2, ADGB, RP11-687F6.4, SAXO4, CFAP69, INO80C, ASPA, PPP5D1P, POLN, SWSAP1, TBXA2R, ZNF843, AL023806.1, SYT9, NXPH1, RP11-496H1.1, LA16C-431H6.6, SPINK9,
PIK3C3, TSSK1A, TAF9B, RPL21P135, SRP14, RP11-179H18.5, RPS20P5, LDHAL6CP, SYNJ2BP, RP11-266L9.1, OTUD6A, RP11-44F14.1, LRRC57, GTF2IRD2P1, CDHR4, RPL21P7, CTD-2369P2.10, AC019109.1, PPP1R14C, SLC6A11, IL12RB1, RP11-466F5.6, RP11-15G8.1, ZNF713, AC010468.1,
ZNF382, LRRC74B, CSTPP1, ADGRD2, RP11-1016B18.1, AC156455.2, RP11-514P8.7, N4BP2, NUGGC, POLR2J4, ZNF554, VWA3A, DISP1, FBXO36, RP11-551L14.4, SUZ12P1, MRPL48, LHFPL5, RP11-718B12.5, TCTN1, AC025263.3, NUP42, RPL37P15, SLC6A20, LYRM2,
MPLKIP, AC004461.4, ZNF611, RPL12P38, RPS3AP49, RIBC1, UBXN2A, KCNV1, PSMA2P1, SNHG28, GLIPR1L2, QPCTL, TSLIG3C, PDCD6IPP2, DNAAF10, AP4S1, LINC00680, C5AR2, FBXL20, NPM1P52, PNPLA1, CTD-2036J7.1, LRMDA, OPA3, CCDC125

Transcription factor: ZNF487 (zinc finger protein 487)
